hsa-miR-4501
Homo sapiens, DIANA-TarBase v9

Targets supported by HITS-CLIP (1):
- ABL2 (ABL proto-oncogene 2, non-receptor tyrosine kinase)
